# fat pad development (GO:0060613)

Organism: Homo sapiens
Source: miEAA, GO Annotations indirect mature

microRNAs (22):
- hsa-miR-124-3p
- hsa-miR-203a-3p
- hsa-miR-218-5p
- hsa-miR-2467-5p
- hsa-miR-3133
- hsa-miR-3188
- hsa-miR-320e
- hsa-miR-3609
- hsa-miR-3664-3p
- hsa-miR-3975
- hsa-miR-4316
- hsa-miR-4476
- hsa-miR-4511
- hsa-miR-485-5p
- hsa-miR-548ah-5p
- hsa-miR-548az-5p
- hsa-miR-548t-5p
- hsa-miR-5582-5p
- hsa-miR-605-3p
- hsa-miR-6876-5p
- hsa-miR-6884-5p
- hsa-miR-873-5p
